impaired vibration sensation in the lower limbs
Homo sapiens, Harmonizome dataset HPO Gene-Disease Associations

A decrease in the ability to perceive vibration in the legs. (Human Phenotype Ontology, HP_0002166)

Link: http://compbio.charite.de/hpoweb/showterm?id=HP:0002166
Set type: phenotype
Association: gene-phenotype associations by mapping disease genes to disease phenotypes
Measurement: association by data aggregation

Genes (16):
WASHC5, SPAST, SPG7, KIF5A, ATL1, BSCL2, GBA2, FLVCR1, SPG11, NIPA1, RTN2, HSPD1, PDYN, SACS, CYP7B1, PRKCG
